# GO0031290 retinal ganglion cell axon guidance

Organism: Homo sapiens
Source: miEAA, miRWalk GO mature

microRNAs (20):
hsa-let-7a-5p, hsa-miR-125b-5p, hsa-miR-145-5p, hsa-miR-148b-3p, hsa-miR-196a-5p, hsa-miR-214-3p, hsa-miR-23a-3p, hsa-miR-26b-5p, hsa-miR-320a-3p, hsa-miR-330-3p, hsa-miR-331-3p, hsa-miR-335-5p, hsa-miR-342-5p, hsa-miR-455-3p, hsa-miR-615-3p, hsa-miR-708-5p, hsa-miR-758-3p, hsa-mir-877, hsa-miR-92a-3p, hsa-miR-93-5p
